microRNA set: Cell surface interactions at the vascular wall
Species: Homo sapiens
Database: miEAA, miRPathDB Reactome mature

microRNAs (9):
hsa-miR-146a-5p, hsa-miR-126-3p, hsa-miR-1-3p, hsa-miR-4632-3p, hsa-miR-30a-3p, hsa-miR-7109-3p, hsa-miR-145-5p, hsa-miR-199a-5p, hsa-miR-143-3p
